# GBAF complex

Organism: Homo sapiens
Source: Gene Ontology annotations
Aspect: cellular component
Evidence codes: NAS non-traceable author statement

A SWI/SNF subcomplex that incorporates two mutually exclusive paralogs, GLTSCR1 (glioma tumor suppressor candidate region gene 1) or GLTSCR1L (GLTSCR1-like), BRD9 (bromodomain-containing 9) and the BAF subunits BAF155, BAF60, SS18, BAF53a, and BRG1/BRM.

Genes annotated directly (14):
- ACTB (actin beta): part of, NAS PMID:29374058
- ACTL6A (actin like 6A): part of, NAS PMID:29374058
- ACTL6B (actin like 6B): part of, NAS PMID:29374058
- BCL7A (BAF chromatin remodeling complex subunit BCL7A): part of, NAS PMID:29374058
- BCL7B (BAF chromatin remodeling complex subunit BCL7B): part of, NAS PMID:29374058
- BCL7C (BAF chromatin remodeling complex subunit BCL7C): part of, NAS PMID:29374058
- BICRA (BRD4 interacting chromatin remodeling complex associated protein): part of, NAS PMID:29374058
- BICRAL (BICRA like chromatin remodeling complex associated protein): part of, NAS PMID:29374058
- BRD9 (bromodomain containing 9): part of, NAS PMID:29374058
- SMARCA2 (SWI/SNF related BAF chromatin remodeling complex subunit ATPase 2): part of, NAS PMID:29374058
- SMARCA4 (SWI/SNF related BAF chromatin remodeling complex subunit ATPase 4): part of, NAS PMID:29374058
- SMARCC1 (SWI/SNF related BAF chromatin remodeling complex subunit C1): part of, NAS PMID:29374058
- SMARCD1 (SWI/SNF related BAF chromatin remodeling complex subunit D1): part of, NAS PMID:29374058
- SS18 (SS18 subunit of BAF chromatin remodeling complex): part of, NAS PMID:29374058

Identifier: GO:0140288
Parent terms: is a SWI/SNF superfamily-type complex
